Set: Tonsil-L2-LZ
Species: Homo sapiens
Database: Enrichr library Azimuth 2023
Set type: marker genes of a cell type
Resource: https://azimuth.hubmapconsortium.org/

Genes (9):
VAV3-AS1, NTNG1, MFSD2A, PRDX1, MARCKSL1, MCOLN2, HIVEP3, MTF2, BCAR3
